# CUUUCCA

Organism: Gallus gallus
Source: miEAA, miRBase Seed family mature

microRNAs (2):
gga-miR-6561-5p, gga-miR-7454-3p
